TEC
Homo sapiens, Enrichr library KEA 2015

Set type: substrates of a kinase
Resource: http://amp.pharm.mssm.edu/Enrichr

Genes (9):
- BDP1 (BDP1 general transcription factor IIIB subunit)
- BMX (BMX non-receptor tyrosine kinase)
- BTK (Bruton tyrosine kinase)
- EMB (embigin)
- FGF2 (fibroblast growth factor 2)
- ITK (IL2 inducible T cell kinase)
- PTPN18 (protein tyrosine phosphatase non-receptor type 18)
- TEC (tec protein tyrosine kinase)
- TEK (TEK receptor tyrosine kinase)
